DA neuron
Caenorhabditis elegans, Alliance of Genome Resources curated wild-type expression

Neuron class of nine ventral cord motor neuron, innervates dorsal muscle.

Identifier: WBbt:0005278
Parent terms: is a motor neuron; is a cholinergic neuron
Child terms with annotated genes: DA9 (42); DA8 (38); DA7 (36); DA6 (35); DA5 (37); DA4 (38); DA3 (37); DA2 (35); DA1 (33)

Genes expressed here (59):
- acc-4 (Acetylcholine-gated ion channel acc-4;Ligand-Gated ion Channel): (Nematoda Life Stage, in situ reporter) PMID:17612406
- acr-12 (AcetylCholine Receptor): (Nematoda Life Stage, in situ reporter) PMID:23536067
- acr-14 (AcetylCholine Receptor): (Nematoda Life Stage, in situ reporter) PMID:17612406; (Nematoda Life Stage, in situ reporter) PMID:28317880; 1 more
- acr-15 (Acetylcholine receptor subunit alpha-type acr-15): (Nematoda Life Stage, in situ reporter) PMID:17612406
- acr-2 (Acetylcholine receptor subunit beta-type acr-2): (Nematoda Life Stage, immunohistochemistry) PMID:23516296; (Nematoda Life Stage, in situ reporter) PMID:20962215; 1 more
- ccdc-149 (Coiled-coil domain-containing protein 149): (Nematoda Life Stage, in situ reporter) PMID:15780142
- cho-1 (High-affinity choline transporter 1): (Nematoda Life Stage, in situ reporter) PMID:10649566
- dbl-1 (Protein dbl-1): (Nematoda Life Stage, in situ reporter) PMID:10021351
- enu-3.1 (ENhancer of Uncoordination): (Nematoda Life Stage, in situ reporter) PMID:21295567
- F55C12.4 (uncharacterized protein): (Nematoda Life Stage, in situ reporter) PMID:15780142; (Nematoda Life Stage, in situ reporter) PMID:17612406
- flp-11 (SPLDEEDFAPESPLQ-amide): (Nematoda Life Stage, in situ reporter) PMID:15236235
- fmi-1 (Cadherin EGF LAG seven-pass G-type receptor fmi-1): (Nematoda Life Stage, in situ reporter) PMID:22442082
- gab-1 (Gamma-aminobutyric acid receptor subunit beta): (Nematoda Life Stage, in situ reporter) PMID:27740909
- gpr-158 (G-protein coupled receptors family 3 profile domain-containing protein): (Nematoda Life Stage, in situ reporter) PMID:17612406
- gst-1 (Glutathione S-transferase P): (Nematoda Life Stage, immunohistochemistry) PMID:23721876
- inx-3 (Innexin-3): (Nematoda Life Stage, in situ reporter) PMID:19621339
- inx-7 (Innexin;Innexin-7): (Nematoda Life Stage, in situ reporter) PMID:19621339
- lgc-35 (Gamma-aminobutyric acid receptor subunit beta): (Nematoda Life Stage, in situ reporter) PMID:25673867
- lgc-37 (Ligand-Gated ion Channel): (Nematoda Life Stage, in situ reporter) PMID:27740909
- lgc-46 (putative ligand-gated ion channel 46): (Nematoda Life Stage, in situ reporter) PMID:28317880; (Nematoda Life Stage, in situ reporter) PMID:17612406
- lin-14 (Protein lin-14): (Nematoda Life Stage, in situ reporter) PMID:22692424
- lin-29 (C2H2-type domain-containing protein;Zinc finger transcription factor lin-29): (L4 larva Ce, expression assay) PMID:30599092; (adult Ce, expression assay) PMID:30599092
- lin-4 (ncRNA): (Nematoda Life Stage, in situ reporter) PMID:22692424
- lin-52 (Protein lin-52): (Nematoda Life Stage, in situ reporter) PMID:18284693
- mab-9 (T-box protein 12): (Nematoda Life Stage, in situ reporter) PMID:15780142; (Nematoda Life Stage, in situ reporter) PMID:18358469; 1 more
- mec-12 (Detyrosinated tubulin alpha-3 chain): (Nematoda Life Stage, in situ reporter) PMID:17612406
- mrp-7 (Multidrug resistance protein mrp-7): (Nematoda Life Stage, in situ reporter) PMID:24266639
- nanp-1 (Phosphoglycolate phosphatase): (Nematoda Life Stage, in situ reporter) PMID:15780142; (Nematoda Life Stage, in situ reporter) PMID:17612406
- ncam-1 (NCAM (neural cell adhesion molecule) homolog): (Nematoda Life Stage, in situ reporter) PMID:19341471
- nlg-1 (Carboxylesterase type B domain-containing protein;Neuroligin-1): (Nematoda Life Stage, in situ reporter) PMID:21611156; (Nematoda Life Stage, in situ reporter) PMID:20083577
- nlp-21 (Neuropeptide-Like Protein): (Nematoda Life Stage, in situ reporter) PMID:17612406
- pak-1 (Serine/threonine-protein kinase pak-1): (Nematoda Life Stage, in situ reporter) PMID:9535804
- ric-7 (CRAL-TRIO domain-containing protein;DUF1336 domain-containing protein;uncharacterized protein): (Nematoda Life Stage, in situ reporter) PMID:22275875
- rig-4 (Protein sidekick homolog): (Nematoda Life Stage, in situ reporter) PMID:19341471
- rig-6 (Contactin rig-6): (Nematoda Life Stage, in situ reporter) PMID:19341471
- riok-1 (Serine/threonine-protein kinase RIO1): (Nematoda Life Stage, in situ reporter) PMID:24929033
- rpy-1 (43 kDa receptor-associated protein of the synapse homolog): (Nematoda Life Stage, in situ reporter) PMID:15780142; (Nematoda Life Stage, in situ reporter) PMID:17612406
- sec-24.2 (uncharacterized protein): (L4 larva Ce, in situ reporter) PMID:27913309; (adult Ce, in situ reporter) PMID:27913309
- smf-3 (NRAMP-like transporter smf-3): (Nematoda Life Stage, immunohistochemistry) PMID:23106139
- sphk-1 (Sphingosine kinase 1): (Nematoda Life Stage, in situ reporter) PMID:23223309
- syg-1 (Ig-like domain-containing protein;Synaptogenesis protein syg-1): (Nematoda Life Stage, in situ reporter) PMID:17612406; (Nematoda Life Stage, in situ reporter) PMID:19341471; 1 more
- syg-2 (Nephrin;Synaptogenesis protein syg-2): (Nematoda Life Stage, in situ reporter) PMID:19341471
- tba-1 (Tubulin alpha chain): (Nematoda Life Stage, in situ reporter) PMID:7742369
- tig-2 (TGF-beta family profile domain-containing protein): (Nematoda Life Stage, in situ reporter) PMID:17612406; (Nematoda Life Stage, in situ reporter) PMID:15780142
- trp-1 (Transient receptor ion channel domain-containing protein;Transient-receptor-potential-like protein): (Nematoda Life Stage, in situ reporter) PMID:17612406; (Nematoda Life Stage, in situ reporter) PMID:15780142
- tsp-7 (Tetraspanin): (Nematoda Life Stage, in situ reporter) PMID:15780142
- twk-7 (TWiK family of potassium channels protein 7): (Nematoda Life Stage, in situ reporter) PMID:27535928
- unc-129 (BMP-like protein unc-129): (Nematoda Life Stage, in situ reporter) PMID:19169249
- unc-2 (Voltage-dependent calcium channel type A subunit alpha-1): (Nematoda Life Stage, expression assay) PMID:29360035
- unc-3 (Transcription factor unc-3): (L1 larva Ce, immunohistochemistry) PMID:18817768; (Nematoda Life Stage, immunohistochemistry) PMID:9502737
- unc-32 (V-type proton ATPase 116 kDa subunit a 1): (Nematoda Life Stage, in situ reporter) PMID:11110798
- unc-4 (Homeobox protein unc-4): (Nematoda Life Stage, in situ reporter) PMID:11245684; (Nematoda Life Stage, in situ reporter) PMID:14580339; 2 more
- unc-40 (Netrin receptor unc-40): (Nematoda Life Stage, in situ reporter) PMID:8861903
- unc-5 (Netrin receptor unc-5): (Nematoda Life Stage, in situ reporter) PMID:10631179
- unc-63 (Acetylcholine receptor subunit alpha-type unc-63): (Nematoda Life Stage, in situ reporter) PMID:15280391
- unc-77 (Sodium leak channel NALCN): (Nematoda Life Stage, in situ reporter) PMID:15780142; (Nematoda Life Stage, in situ reporter) PMID:17612406
- unc-8 (Degenerin unc-8): (Nematoda Life Stage, in situ reporter) PMID:9010209
- unc-9 (Innexin;Innexin unc-9): (Nematoda Life Stage, in situ reporter) PMID:19621339
- wrk-1 (Ig-like domain-containing protein): (Nematoda Life Stage, in situ reporter) PMID:19341471

Further genes annotated to more specific terms (50):
- ceh-89 (Homeodomain-only protein)
- unc-53 (Adapter protein unc-53;Calponin-homology (CH) domain-containing protein)
- avr-15 (Ig-like domain-containing protein;Neurotransmitter-gated ion-channel transmembrane domain-containing protein)
- nmgp-1 (Neuronal Membrane GlycoProtein)
- ceh-18 (Homeobox protein ceh-18;POU domain protein)
- ceh-30 (Homeobox protein ceh-30)
- kvs-4 (BTB domain-containing protein;putative voltage-gated potassium channel subunit kvs-4)
- mig-13 (Abnormal cell migration protein 13)
- ceh-74 (Homeobox domain-containing protein)
- ceh-82 (Homeobox domain-containing protein)
- coq-8 (Atypical kinase coq-8, mitochondrial)
- ceh-39 (Homeobox protein ceh-39)
- unc-17 (Vesicular acetylcholine transporter unc-17)
- ceh-48 (One cut domain family member)
- crim-1 (Cysteine-rich motor neuron 1 protein;Cysteine-rich motor neuron 1 protein-like)
- cnd-1 (Neurogenic differentiation factor 1)
- ceh-44 (Homeobox protein cut-like ceh-44)
- glr-4 (GLutamate Receptor family (AMPA))
- rap-2 (small monomeric GTPase)
- sng-1 (Synaptogyrin homolog 1)
- nsy-7 (Transcription factor nsy-7)
- cfi-1 (AT-rich interactive domain-containing protein cfi-1)
- cwn-1 (Protein Wnt-1)
- ceh-20 (Homeobox protein ceh-20)
- ceh-21 (Homeobox protein ceh-21)
- plx-1 (Sema domain-containing protein)
- ptl-1 (Microtubule-associated protein)
- ceh-58 (Homeobox domain-containing protein)
- ceh-38 (Homeobox protein ceh-38;One cut domain family member)
- exc-7 (RRM domain-containing protein)
- ceh-17 (Homeobox protein ceh-17)
- ceh-41 (Homeobox domain-containing protein)
- lin-39 (Homeobox protein lin-39)
- egl-5 (Homeobox protein egl-5)
- ceh-100 (Homeobox domain-containing protein)
- mig-1 (Frizzled-4)
- sra-36 (G_PROTEIN_RECEP_F1_2 domain-containing protein)
- srb-16 (Serpentine receptor class beta-16)
- efn-2 (Ephrin RBD domain-containing protein)
- mab-5 (Homeobox protein mab-5)
- itr-1 (Inositol 1,4,5-trisphosphate receptor itr-1)
- srd-4 (G protein-coupled receptor)
- zfh-2 (Zinc Finger and Homeobox;Zinc finger homeobox protein 4;Zinc finger protein)
- ceh-13 (Homeobox protein ceh-13)
- lin-41 (Protein lin-41)
- ceh-16 (Homeobox protein engrailed-like ceh-16)
- unc-62 (Homeobox protein unc-62)
- ser-2 (G-protein coupled receptors family 1 profile domain-containing protein;Tyramine receptor Ser-2)
- ceh-88 (Homeobox domain-containing protein)
- ace-2 (Carboxylic ester hydrolase)
